leukemia
Homo sapiens, Harmonizome dataset GeneRIF Biological Term Annotations

A cancer that affects the blood or bone marrow characterized by an abnormal proliferation of blood cells.. A progressive, malignant disease of the blood-forming organs, characterized by distorted proliferation and development of leukocytes and their precursors in the blood and bone marrow. Leukemias were originally termed acute or chronic based on life expectancy but now are classified according to cellular maturity. Acute leukemias consist of predominately immature cells; chronic leukemias are composed of more mature cells. (From The Merck Manual, 2006)|A malignant (clonal) hematologic disorder, involving hematopoietic stem cells and characterized by the presence of primitive or atypical myeloid or lymphoid cells in the bone marrow and the blood. Leukemias are classified as acute or chronic based on the degree of cellular differentiation and the predominant cell type present. Leukemia is usually associated with anemia, fever, hemorrhagic episodes, and splenomegaly. Common leukemias include acute myeloid leukemia, chronic myelogenous leukemia, acute lymphoblastic or precursor lymphoblastic leukemia, and chronic lymphocytic leukemia. Treatment is vital to patient survival; untreated, the natural course of acute leukemias is normally measured in weeks or months, while that of chronic leukemias is more often measured in months or years. (Experimental Factor Ontology, EFO_0000565)

Set type: biological term
Association: gene-biological term associations from literature-supported statements describing functions of genes
Measurement: association by literature curation

Genes (1485):
A4GALT, ABCA3, ABCB1, ABCB10, ABCB5, ABCB6, ABCB8, ABCC1, ABCC11, ABCC2, ABCC3, ABCC4, ABCG2, ABI1, ABI2, ABL1, ABL2, ABO, ACD, ACE, ACHE, ACIN1, ACKR3, ACP3, ACTB,
ADAM28, ADH1C, ADIPOQ, ADIPOR1, ADIPOR2, ADRB2, AFDN, AFF1, AFF3, AFF4, AGO2, AGTR1, AHI1, AHR, AICDA, AKAP12, AKR1C3, AKT1, AKT2, ALK, ALOX15, AMER1, AMFR, ANG, ANGPT1,
ANGPT2, ANKHD1, ANKS1B, ANPEP, ANXA1, ANXA2, APAF1, APEX1, APOBEC3C, APOBEC3G, APOE, APP, AQP5, AQP9, AR, ARF1, ARHGAP26, ARID1A, ARID3A, ARID5B, ARL6IP5, ARNT, ARRB1, ARSD, ASNS,
ASXL1, ATF1, ATF4, ATF5, ATG4B, ATG5, ATM, ATP5F1B, ATP5PB, ATR, ATRX, AURKA, AURKB, AURKC, AUTS2, AXIN1, AXL, B2M, B3GAT1, B3GNT5, B4GALT1, B4GALT5, BAALC, BABAM2, BACH2,
BAD, BAG1, BAG3, BAK1, BAX, BBC3, BCL11A, BCL11B, BCL2, BCL2A1, BCL2L1, BCL2L10, BCL2L11, BCL2L12, BCL2L14, BCL3, BCL6, BCL7B, BCOR, BCORL1, BCR, BDNF, BECN1, BEX1, BEX2,
BHLHE40, BID, BIRC2, BIRC3, BIRC5, BIRC6, BIRC7, BLACE, BLID, BLK, BLM, BLNK, BLVRA, BMI1, BMP4, BRAF, BRCA1, BRCA2, BRD2, BRD3, BRD4, BRPF1, BSG, BTG1, BTK,
BTRC, BUB1, BUB1B, C1QC, CA12, CAB39L, CADM1, CALCA, CALR, CAMK2G, CAMLG, CAMP, CAPN2, CARD11, CASP10, CASP14, CASP3, CASP7, CASP8, CASP8AP2, CASP9, CAV1, CBFA2T3, CBFB, CBL,
CBLB, CBLIF, CBS, CCAR1, CCDC26, CCDC50, CCKBR, CCL17, CCL18, CCL19, CCL2, CCL21, CCL22, CCL3, CCL4, CCL5, CCN2, CCN3, CCNA1, CCNA2, CCNB1, CCND1, CCND2, CCNE1, CCNG1,
CCR4, CCR7, CCR9, CD14, CD160, CD19, CD1C, CD1D, CD2, CD200, CD209, CD22, CD226, CD24, CD244, CD247, CD27, CD274, CD33, CD34, CD36, CD37, CD38, CD4, CD40,
CD40LG, CD44, CD5, CD52, CD59, CD69, CD7, CD70, CD74, CD79A, CD80, CD81, CD82, CD83, CD86, CD8A, CD9, CD96, CDA, CDC20, CDC25B, CDH1, CDH13, CDH2, CDH5,
CDK1, CDK2, CDK4, CDK5, CDK6, CDK7, CDK9, CDKN1A, CDKN1B, CDKN1C, CDKN2A, CDKN2B, CDKN2B-AS1, CDT1, CDX2, CEACAM6, CEBPA, CEBPB, CEBPD, CEBPE, CEBPG, CEBPZ, CFLAR, CHD5, CHEK1,
CHEK2, CHIT1, CHMP5, CHP2, CHUK, CIAPIN1, CIP2A, CISH, CKMT2, CLC, CLEC12A, CLECL1, CLLU1, CNR2, CNTF, COIL, COL18A1, COMT, COPS5, CORO1A, CR2, CREB1, CREBBP, CREBL2, CREM,
CRIM1, CRK, CRKL, CRLF2, CRMP1, CRY1, CRYZ, CSF1R, CSF2, CSF2RA, CSF3R, CSK, CSNK2A1, CSNK2B, CSPG4, CT45A2, CTBP2, CTCF, CTDSPL, CTF1, CTLA4, CTNNA1, CTNNB1, CTSD, CTSG,
CUX1, CX3CL1, CX3CR1, CXCL1, CXCL10, CXCL12, CXCL13, CXCL8, CXCR1, CXCR3, CXCR4, CXCR5, CXXC5, CYBA, CYLD, CYP19A1, CYP1A1, CYP1A2, CYP1B1, CYP2B6, CYP2D6, CYP2E1, CYP3A4, CYP3A5, CYSLTR1,
DAPK1, DAXX, DBN1, DCC, DCK, DCX, DDIT3, DDX18, DDX3X, DDX43, DDX5, DEFA1, DEFA3, DEK, DHFR, DICER1, DKK1, DLEU1, DLEU2, DLK1, DLL1, DLL4, DLX3, DMD, DMP1,
DNAJB1, DNAJC2, DNMT1, DNMT3A, DNMT3B, DNTT, DOCK2, DOK1, DOK2, DOT1L, DPH1, DPP4, DPP6, DPP7, DPP8, DPP9, DRAM1, DUSP16, DUSP2, DUSP7, DYRK1A, E2F1, E2F7, E4F1, EBAG9,
EBF1, EDNRB, EED, EFNA4, EFNA5, EGF, EGFR, EGR1, EIF2A, EIF2AK2, EIF4E, EIF4EBP1, EIF4G2, ELANE, ELF4, ELK1, ELL, EN2, ENO2, ENPP2, ENTPD1, EP300, EPHA2, EPHA3, EPHB4,
EPHX1, EPO, EPOR, ERBB2, ERC1, ERCC1, ERCC2, ERF, ERG, ESR1, ESR2, ETNK1, ETV6, EWSR1, EZH2, EZR, F13A1, F3, FANCA, FANCC, FANCL, FAS, FASLG, FAT1, FBXW7,
FCER1A, FCER1G, FCER2, FCGR2A, FCGR3A, FCHSD2, FCMR, FCRL1, FCRL2, FCRL3, FCRL4, FCRL5, FERMT2, FEZ1, FGF2, FGF4, FGFR3, FGR, FHIT, FHL2, FHL3, FHOD3, FIP1L1, FIS1, FKBP10,
FKBP5, FLI1, FLT1, FLT3, FLT3LG, FLT4, FLVCR1, FMNL1, FMOD, FN1, FOLR1, FOSL2, FOXL2, FOXM1, FOXO1, FOXO3, FOXO4, FOXP1, FOXP3, FPGS, FUS, FUT4, FYN, FZD4, FZD9,
G0S2, G6PC3, GAB2, GADD45A, GADD45GIP1, GAPDH, GAS2, GAS6, GATA1, GATA2, GATA3, GFER, GFI1, GFI1B, GGCT, GGH, GGT1, GJA1, GLIPR1, GLIS2, GLS, GMNN, GMPR2, GNAS, GNL3,
GNLY, GPLD1, GPR84, GPX3, GRB7, GRIA3, GRN, GSK3A, GSK3B, GSR, GSTA1, GSTM1, GSTO1, GSTO2, GSTP1, GSTT1, GZMB, H1-5, H2AX, H4C16, HAMP, HCFC1, HCK, HCLS1, HCST,
HDAC1, HDAC4, HDAC6, HDAC7, HEMGN, HES1, HES5, HFE, HGF, HHEX, HIF1A, HIPK2, HK3, HLA-A, HLA-B, HLA-DPA1, HLA-DPB1, HLA-DQB1, HLA-DRA, HLA-DRB1, HLA-DRB4, HLA-G, HLF, HLX, HMGA1,
HMGA2, HMGB1, HMMR, HMOX1, HNRNPA1, HNRNPH1, HNRNPK, HOMER3, HOXA10, HOXA11, HOXA13, HOXA4, HOXA6, HOXA9, HOXA@, HOXB4, HOXD11, HOXD13, HPRT1, HRAS, HRK, HSD11B2, HSD17B1, HSP90AA1, HSP90AA2P,
HSPA1A, HSPA1B, HSPA1L, HSPA4, HSPA5, HSPB1, HSPBP1, HSPD1, HTRA2, HTT, ICAM1, ICOSLG, ID1, ID2, ID4, IDH1, IDH2, IDO1, IER3, IER5, IFNA1, IFNAR1, IFNG, IFNGR1, IGES,
IGF1, IGF1R, IGF2BP1, IGF2BP3, IGFBP2, IGFBP7, IGH, IGHD, IGHD3-3, IGHM, IGHV3-21, IGHV3-7, IGHV4-31, IGK, IGL, IKBKG, IKZF1, IKZF2, IKZF3, IL10, IL11, IL12A, IL12B, IL15, IL15RA,
IL17A, IL18, IL1A, IL1B, IL1RAP, IL1RN, IL2, IL21, IL21R, IL22, IL24, IL2RA, IL2RB, IL31RA, IL32, IL3RA, IL4, IL4R, IL5RA, IL6, IL7, IL9, IMPA2, INPP5D, INSR,
IRF4, IRF8, ITGA2, ITGA4, ITGAL, ITGAM, ITGAX, ITGB1, ITGB2, ITGB3, ITPA, JAG1, JAK1, JAK2, JAK3, JUN, JUNB, JUND, JUP, KAT2B, KAT6A, KCNA3, KCNH1, KCNH2, KCNIP3,
KCNRG, KDM1A, KDM2B, KDM3B, KDM6A, KDR, KIR2DL1, KIR2DL2, KIR2DS1, KIR2DS2, KIR2DS3, KIR2DS4, KIR2DS5, KIR3DL1, KIT, KITLG, KLF10, KLF2, KLF3, KLF5, KLF6, KLRC1, KLRG1, KLRK1, KMT2A,
KMT2B, KMT2C, KMT2E, KMT5A, KRAS, KSR1, KSR2, L3MBTL1, LAMP1, LAT2, LATS2, LCK, LCN2, LDB1, LDOC1, LEF1, LEP, LEPQTL1, LEPR, LETMD1, LGALS3, LIF, LIFR, LIG4, LILRA4,
LILRB1, LILRB2, LIMS1, LIN28A, LITAF, LLGL1, LMO1, LMO2, LPL, LPXN, LRP1, LRP5, LRP6, LTF, LY75, LYL1, LYN, LYZ, MACROD1, MAFB, MAGEA3, MAP1LC3A, MAP2K1, MAP2K4, MAP2K7,
MAP3K8, MAP3K9, MAP4K1, MAPK1, MAPK14, MAPK3, MAPK7, MAPK8, MAPK9, MAPT, MBD3, MBP, MCL1, MDK, MDM2, MDM4, ME2, MECOM, MEF2C, MEFV, MEIS1, MEN1, MERTK, MET, MFGE8,
MGMT, MICA, MICB, MIF, MIR1-2, MIR100, MIR101-1, MIR10A, MIR124-1, MIR125A, MIR125B1, MIR125B2, MIR126, MIR128-2, MIR142, MIR143, MIR145, MIR146A, MIR150, MIR155, MIR15A, MIR16-1, MIR17, MIR17HG, MIR181A1,
MIR181A1HG, MIR181B1, MIR181B2, MIR183, MIR193B, MIR196A2, MIR196B, MIR199B, MIR20A, MIR21, MIR210, MIR212, MIR217, MIR22, MIR221, MIR222, MIR223, MIR23A, MIR26A1, MIR27A, MIR27B, MIR29A, MIR29B1, MIR29B2, MIR29C,
MIR30E, MIR31, MIR32, MIR326, MIR328, MIR337, MIR34A, MIR34B, MIR34C, MIR375, MIR378A, MIR424, MIR451A, MIR495, MIR499A, MIR502, MIR564, MIR612, MIR663A, MIR708, MIR9-1, MIR9-2, MIR9-3, MIR99A, MIRLET7A1,
MIRLET7A3, MIRLET7B, MIRLET7C, MKI67, MKNK1, MLF1, MLH1, MLLT1, MLLT10, MLLT11, MLLT3, MLLT6, MLXIP, MME, MMP2, MMP7, MMP9, MN1, MNT, MNX1, MPL, MPO, MR1, MRGPRX2, MRTFA,
MS4A1, MSH2, MSI2, MSLN, MSN, MSR1, MST1R, MT-CO2, MTAP, MTDH, MTHFD1, MTHFR, MTOR, MTR, MTRR, MUC1, MUC16, MUTYH, MVP, MXD1, MXI1, MYB, MYC, MYCN, MYD88,
MYH11, MZB1, NACA, NAIP, NAT1, NAT2, NBN, NCAM1, NCOA2, NDE1, NDRG1, NDRG2, NEBL, NEWENTRY, NF1, NFATC2, NFE2, NFE2L2, NFIX, NFKB1, NFKB2, NFYB, NGF, NGFR, NKX2-1,
NKX2-2, NKX2-5, NKX3-1, NLRP3, NME1, NME2, NMU, NNAT, NNMT, NOD2, NODAL, NOS2, NOS3, NOTCH1, NOTCH2, NOTCH3, NOX1, NOX4, NPM1, NPPB, NQO1, NR3C1, NR4A1, NR4A3, NR5A2,
NRAS, NRBP1, NRIP3, NRP1, NRXN1, NSD1, NSD2, NSRP1, NT5C2, NT5C3A, NT5E, NTRK1, NTRK3, NTS, NTSR1, NTSR2, NUCLEOLIN, NUMA1, NUMB, NUP214, NUP98, NXF2, OAZ1, OGG1, OIP5,
OLFM4, OLIG2, OPRK1, ORM1, OSBP2, OSM, OSMR, P2RX1, P2RX5, P2RX7, P2RY8, PACRG, PADI4, PAF1, PAK1, PAK3, PARP1, PAWR, PAX4, PAX5, PBK, PBX1, PBX2, PBX3, PCBP2,
PCDH10, PCM1, PDCD1, PDCD1LG2, PDCD2, PDCD5, PDCD7, PDE3B, PDE4A, PDE4B, PDE4D, PDE7B, PDGFRA, PDIA2, PDIA6, PEBP1, PEG10, PER2, PER3, PF4, PGD, PGP, PGR, PHB2, PHF6,
PHF8, PHLPP1, PIAS3, PIAS4, PICALM, PIK3C2A, PIK3CA, PIK3CD, PIK3CG, PIK3R1, PIM1, PIM2, PIN1, PIR, PIWIL2, PKM, PLA2G4A, PLAG1, PLAGL2, PLAT, PLAUR, PLCB1, PLCD1, PLCG1, PLCG2,
PLD1, PLEKHA2, PLK1, PLK2, PLSCR1, PMAIP1, PML, POGLUT1, POMC, PON1, POR, POT1, POU2AF1, POU2F1, POU2F2, POU4F1, POU5F1, PPARA, PPARG, PPP2R2A, PPP2R5C, PPP4C, PRAM1, PRAME, PRDM1,
PRDM16, PRDM2, PRDM9, PRDX2, PRELP, PREP, PRF1, PRKAA1, PRKAB1, PRKACA, PRKAR2A, PRKCA, PRKCB, PRKCD, PRKCQ, PRKD2, PRKDC, PRKN, PROM1, PRTN3, PSIP1, PSMB9, PSME3, PTAFR, PTBP2,
PTCRA, PTEN, PTGS1, PTGS2, PTHLH, PTK2, PTK2B, PTK7, PTP4A3, PTPA, PTPN1, PTPN11, PTPN22, PTPN6, PTPRC, PTPRG, PTPRO, PYCARD, RAC1, RAC2, RAD51, RAD52, RAF1, RAG1, RALA,
RALBP1, RANBP2, RANBP3, RAP1GAP, RAPGEF1, RAPGEF3, RARA, RARB, RARG, RASGRP4, RASSF1, RASSF4, RB1, RBM15, RBM6, RBPJ, RCBTB1, RCSD1, RDX, RELA, RELB, REN, REPS1, RFC1, RHOA,
RHOD, RHOH, RHOXF2, RIGI, RIT1, RMDN3, RMI1, RNASEL, RNF20, ROCK1, ROR1, ROS1, RPS14, RPS6, RPS6KA2, RPS6KB1, RPSA, RRAD, RUNX1, RUNX1T1, RUNX2, RUNX3, RUVBL1, RXRA, S100A10,
S100A8, S100A9, S1PR1, S1PR5, SALL4, SAMHD1, SBDS, SDC1, SELE, SELL, SELP, SEMA4D, SEMG1, SENP1, SENP3, SEPTIN10, SEPTIN4, SEPTIN9, SERPINA1, SERPINB9, SERPINE1, SET, SETBP1, SETD2, SETMAR,
SF3B1, SFRP1, SFRP2, SFRP5, SFTPD, SH2B3, SH3BP2, SHC1, SHH, SHMT1, SHOC2, SI, SIAE, SIAH2, SIGLEC7, SIGLEC8, SIGLEC9, SIPA1, SIRPA, SIRT1, SKI, SKP2, SLC19A1, SLC22A1, SLC22A8,
SLC28A1, SLC29A2, SLC2A1, SLC39A6, SLC46A1, SLC5A8, SLC7A6, SLCO1B1, SLCO1B3, SLIT2, SLX4IP, SMAD2, SMAD3, SMARCA5, SMARCB1, SMC1A, SMC3, SMO, SMPD2, SMYD2, SOAT1, SOCS1, SOCS2, SOCS3, SOD1,
SOD2, SOS1, SOX2, SOX4, SOX6, SP1, SP100, SPARC, SPECC1, SPHK1, SPHKAP, SPI1, SPINK2, SPOCK3, SPP1, SPRED1, SRC, SRI, SRPK2, SRSF1, SRSF2, SSBP2, ST3GAL5, ST6GAL1, STAG1,
STAG2, STAMBPL1, STAT1, STAT3, STAT5A, STAT5B, STAT6, STC1, STK11, STK4, STYK1, SUFU, SUMO1, SUMO2, SUMO3, SUZ12, SYK, SYNE2, SYNJ2, TAC1, TACR1, TAF15, TAF7L, TAL1, TAP1,
TAP2, TAX1BP1, TBL1XR1, TBX21, TCF12, TCF3, TCF7L2, TCL1A, TEK, TERC, TERF1, TERF2, TERF2IP, TERT, TET1, TET2, TET3, TFPI2, TFR2, TFRC, TGFB1, TGM2, THAP1, THBD, THBS1,
THRB, THY1, TIAM1, TIGAR, TIMP1, TINF2, TJP1, TLE5, TLR3, TLR6, TLR7, TLR9, TLX1, TLX3, TNF, TNFAIP3, TNFRSF10A, TNFRSF10B, TNFRSF10C, TNFRSF10D, TNFRSF11A, TNFRSF11B, TNFRSF13B, TNFRSF13C, TNFRSF17,
TNFRSF1A, TNFRSF1B, TNFRSF8, TNFSF10, TNFSF11, TNFSF13, TNFSF13B, TNFSF8, TNFSF9, TNIP2, TOP2A, TOP2B, TP53, TP53BP2, TP63, TP73, TPM3, TPMT, TPT1, TRA, TRAF2, TRB, TRD, TRDMT1, TRG,
TRIB1, TRIB2, TRIB3, TRIM24, TRIM32, TRIM5, TRIP12, TRPV5, TRPV6, TSC2, TSGA10, TSPAN7, TTC12, TWIST1, TWIST2, TXNIP, TYK2, TYMS, TYROBP, U2AF1, UBA7, UBAP1, UBASH3B, UBE2Q2, UBE3A,
UGCG, UGT1A1, UGT2B17, UHMK1, ULBP1, ULBP2, ULBP3, UNC13D, USF2, USP16, USP9X, VAV1, VCAM1, VCP, VDR, VEGFA, VEGFC, VEGFD, WASF1, WDR5, WEE1, WIF1, WNT16, WNT5A, WRN,
WT1, WTAP, WWC1, WWOX, XAF1, XAGE1B, XBP1, XIAP, XPA, XPC, XPO1, XRCC1, XRCC3, XRCC4, XRCC6, XRCC6P3, YAP1, YWHAH, YY1, ZAP70, ZBTB16, ZBTB32, ZC3H15, ZEB1, ZFP36L1,
ZFP36L2, ZFX, ZMIZ1, ZMYM2, ZNF296, ZNF300, ZNF384, ZNF423, ZNF451, ZRSR2
